# extrinsic component of omegasome membrane

Organism: Sus scrofa
Source: Gene Ontology annotations
Aspect: cellular component
Evidence codes: IBA biological aspect of ancestor; IEA electronic annotation

The component of the omegasome membrane consisting of gene products and protein complexes that are loosely bound to one of its surfaces, but not integrated into the hydrophobic region.

Genes annotated directly (1):
- ATG14 (autophagy related 14): is active in, IBA | located in, IEA

Identifier: GO:0097629
Synonyms: extrinsic to omegasome membrane
Parent terms: is a extrinsic component of organelle membrane; part of omegasome membrane
